Disease: Disorder of eye
Species: Homo sapiens
Database: DisGeNET, all sources
UMLS: C0015397
Class: Disease or Syndrome

Score 0.3 or more (212):
RPGRIP1L, PAX6, ABCA4, CACNA1F, CHM, MYOC, OAT, SOX2, BMP4, OTX2, RPE65, BEST1, CRB1, CNGA3, CRX, GUCY2D, NDP, GPR143, PDE6B, RDH5, RPGR, LRAT, CNNM4, NYX, SEMA4A,
STRA6, MFRP, KCNV2, CERKL, BBS1, BBS2, BBS4, CA4, CDH3, TPP1, CLN3, CLN5, CNGB1, CNGA1, COL2A1, COL4A1, COL9A1, COL9A2, COL11A1, COL11A2, VCAN, CTSD, CYP1B1, CYP27A1, TIMM8A,
CLN8, EFEMP1, FOXC1, FOXE3, GNAT1, GNAT2, GRN, GRM6, GUCA1A, GUCA1B, HARS1, HCCS, IDH3B, IMPDH1, KCNJ13, LRP5, MAK, TRPM1, MTTP, MYO7A, NPHP1, NRL, OCA2, OPA1, PDE6A,
PDE6C, PDE6G, PDE6H, PEX7, PHYH, PITX2, PITX3, PLA2G5, POMC, PPT1, RBP3, RBP4, PRPH2, RGR, RHO, RLBP1, ROM1, RP9, RP1, RP2, RS1, SAG, ELOVL4, TIMP3, TULP1,
TYR, TYRP1, USH2A, CLRN1, WFS1, WT1, ALMS1, MKKS, FZD4, OFD1, ADAM9, RGS9, PROM1, UNC119, PRPF3, SLC24A1, IQCB1, MFN2, NR2E3, USH1C, TOPORS, MERTK, CIB2, PRPF8, SDCCAG8,
VAX1, TRIM32, RIMS1, SNRNP200, ZNF423, ATP13A2, GRIP1, TSPAN12, AIPL1, PRPF6, FSCN2, WHRN, ABHD12, PRPF31, TCTN3, NPHP3, INVS, BBS9, FLVCR1, IMPG2, WDPCP, SLC45A2, TMEM216, LZTFL1, CNGB3,
AHI1, BCOR, MKS1, CLN6, BBS7, SPATA7, KLHL7, CABP4, RPGRIP1, CC2D2A, CDH23, SMOC1, TMEM237, PCDH15, CPLANE1, TCTN1, BBS10, TTC21B, TCTN2, DHDDS, PDZD7, FRAS1, CEP290, OPA3, PITPNM3,
LRMDA, ADGRV1, ARL6, FAM161A, TMEM126A, RAX2, TMEM67, CDHR1, CACNA2D4, CEP41, C1QTNF5, TTC8, USH1G, BBS5, ZNF513, B3GLCT, RDH12, KCTD7, CFAP418, FREM1, BBS12, LCA5, ARL13B, MFSD8, NPHP4,
SLC24A5, CYP4V2, VSX2, FREM2, RD3, LRIT3, EYS, KIF7, RGS9BP, PCARE, GPR179, PRCD

Score 0.1 to 0.3 (3):
SCD, TSHR, VEGFA

Score below 0.1, mostly text-mined (185):
CTLA4, HLA-DRB1, ARMS2, AMD1, AMD1P2, CFH, ICAM1, TNF, CAPN5, IL13, SERPINF1, TTR, NLRP3, RBM45, ADM, AKR1B1, CD80, CFTR, CTNNB1, ENO1, HLA-A, IFNG, MYP2, PLXNA2, NRP1,
SIRT1, OLFM2, ABL1, PARP1, ADRB2, AHR, ALB, APEX1, ATM, CASQ2, CDKN1B, CDS1, CCR7, MAP3K8, CRK, CRYAA, CRYBA1, MAPK14, CCN2, CYP2C19, CYP2C9, CYP2C18, DGKG, DLG4, DNASE1,
EDN1, EDNRA, ENO2, EPRS1, F3, FOXO1, GDNF, GHRH, GJA8, GOT2, CXCR3, GRIK5, GSTM1, GSTM3, GSTP1, GSTT1, HLA-DPB1, HLA-DQA1, HLA-DQB1, HLA-DRA, HMGB1, HMOX1, HSP90AA1, HTC2, IGF1,
IGF1R, CCN1, IL1B, IL6, CXCL8, IL12B, IL16, IL18, CXCL10, ITGAL, ITGAM, ITGB1, ITGB2, KDR, LDHA, LOX, LTA, LTBP2, LTBP3, MPZ, MYC, NFKB1, NPY, P2RX7, CDK16,
PDCD1, PDGFRB, SERPINA1, PIK3CD, PPARA, MAPK1, PRL, PSMB9, PTGER4, PTPN12, RPE, CCL19, CCL21, SHBG, SOX11, SRPK1, SULT1E1, TBX3, TEAD1, TF, TG, TNNT3, VDR, VHL, DEK,
AIMP2, USP11, CDS2, TNFRSF14, MYP3, SQSTM1, SELENBP1, ADIPOQ, GRAP2, OPTN, PRG4, EFS, YAP1, OLFM1, AHSA1, POSTN, GNB5, PPARGC1A, WIF1, ATF6, SIRT3, RNF19A, SOSTDC1, WWTR1, POLDIP2,
PTPN22, FGF21, FOXD3, CHIA, HCAR1, CD274, TMOD3, CPSF1, UBIAD1, ANGPTL4, TLR8, TLR9, CCHCR1, UACA, CTNNBL1, PNPLA2, MAGEE1, SRD5A3, HM13, NDEL1, HAVCR2, TAMM41, ADAMTS17, ADAMTS18, HCA1,
IFNL2, CRB2, ARSI, LINC01193, SMIM10L2A, MIR132, MIR145, MIR204, MIR301A, SMIM10L2B
